# CYB5R3

Organism: Homo sapiens
Source: Enrichr library BioPlex 2017
Set type: proteins that physically interact with the named protein or belong to its complex
Resource: http://bioplex.hms.harvard.edu/

Genes (12):
ACTL6A AMTN CPVL GML HSPA8 MRPS11 RTN1 RTN4 SLC37A3 SNRNP27 TSPAN11 USP47
